# KCNIP3 (potassium voltage-gated channel interacting protein 3)

Organism: Homo sapiens
Source: ChEA3 tissue library, prostate
Content: genes co-expressed with the factor in samples of this tissue

Co-expressed genes (300):
SYN2 PFN4 ARHGEF33 VIT PDCD1 SLC6A1 PRSS50 CAND2 HOXD3 ZCWPW2 ASPRV1 RP11-694I15.7 ECEL1 ESPNL KLHDC8A KLHL30 UCN PJVK FAHD2CP VAX2 FTOP1 OXER1 AC013264.1 CXCR2P1 CLEC4F
LYG1 XXCOS-LUCA11.5 AC093162.5 CCR3 NAA80 ADGRF3 RFX8 RP11-111H13.1 ALKAL2 GJC2 ANKRD53 TMEM81 OR7E91P RP11-562I5.1 SNORC POMC MATN3 RPSAP18 CRACDL ZAP70 M1AP DOK1 GPR55 PPOX NDUFAF4P3
UBE2F-SCLY PITX2 CIMIP2C IL36R ZNF513 HOXD4 NLRC4 CACNA2D2 ARPC4-TTLL3 SNTG2 SNX25P1 NRADDP HYAL1 SIX2 HOXD1 NONOP2 AC097359.2 CAPN9 COLQ RP11-401N16.2 STK11IP RP11-724O16.1 ABCG5 KCNK2 TMEM198
AC008074.5 PDE1A RP11-488L18.3 CDK15 ICOS CATSPERE MTND5P25 TACR1 AC006011.4 HMGB1P31 AL513523.1 AL513523.2 RBM44 IL18R1 PLB1 ZFAND2B ZMYND10 RPL15P3 EIF2D SLC23A3 AXDND1 RP11-348H3.2 TNN MFSD2B TAF7L
ACVR1C FCF1P2 MTMR14 MED28P3 DRC1 PCGF1 HAPLN2 CCRL2 KLHDC9 MRPS18AP1 MAP10 RP13-512J5.1 CYTL1 CMTM8 MKRN2OS CROCC2 ZPBP2 FCRLA CD207 HMGB1P3 KRT8P15 LHX9 UBE2FP1 IL18RAP SEMA5B
NHEJ1 MRPL53 AC125238.3 SLAMF1 RUFY4 TRIM63 LBX2 CYS1 NPR1 PLCD1 TNFAIP6 FAM78B NMNAT3 FAM177B CCR2 RP11-29H23.6 RP11-290P14.2 MAP3K19 PSEN2 C1orf54 DISP1 FASLG SPATA31H1 OR2W3 AC090958.1
CCR5 FKBP7 DMRTC2 HOXD8 CIDECP1 KRABD1 RPL37A LOXL3 FAHD2B TMEM37 STIMATE-MUSTN1 RP11-195C7.3 CHST13 VWA5B2 SPINK8 USF1 RNF25 NXNL1 FMO3 RP4-612B18.3 RXRG TTC31 ZBTB49 MPZ CAPN10
TLX2 GPR45 CRYBA2 ATRIP GCKR MTND5P8 DYSF OR2L13 AC013267.1 TRMT61B ABLIM2 ERFE FNDC4 CYP26B1 KLHDC8B DNAJC19P5 DUSP5P1 NHLH1 HPGDS MTND5P27 TMEM169 GLI2 QARS CX3CR1 ENO1P1
CCR1 CNRIP1 PPM1M SLC27A3 CTD-2248H3.1 CD247 HSD17B7P1 SH2D1B CIB4 PRSS42P RPS27 SLC4A3 RP11-565J7.1 CLU AP000705.8 RGS18 MIX23P3 CATSPER3 C2orf15 AC016700.6 UBE2E3 RP11-177C12.1 GPR75-ASB3 INHA PRLH
AC109829.1 MAPRE3 KIF25 AC105402.3 FAHD2A IL17RE GAP43 RAB6D RP11-456P18.2 TTC13 HNRNPA1P59 TEC SLC25A12 RPL23AP24 AC006461.2 AC110299.5 EMX1 ANKRD39 AC009060.2 RPS7P10 HAAO RPSAP22 TMEM89 RPSAP16 ZFYVE28
CACNA1E CAMK1 HDAC11 RP11-287D1.3 TTC32 TMEM150A LCE5A RP11-365O16.5 RP11-397E7.4 NXPH2 CPO NRROS RPL18AP7 CFAP65 NAT8B GPR35 AC006994.3 AC012358.4 TRIM67 GPBAR1 SLC30A8 RP11-565P22.6 ATP13A4 MORN2 KCNIP1
AUP1 MON1A AC068134.10 COL5A2 VSTM1 MTATP6P26 AC108463.2 RP11-349N19.2 RDH8 SHISA4 AC007283.4 FCRLB AC105402.2 SCN5A ZNF501 SEMA6C CHST10 H3P16 AC009948.7 ECEL1P2 PMF1-BGLAP AC090958.5 SPINK2 RASGEF1C NCF2
